Organism: Mus musculus
Source: Mouse Genome Informatics, Mammalian Phenotype annotations of single-gene genotypes

Genes whose perturbation gives this phenotype (9):
- B9d2 (B9 protein domain 2): B9d2<tm1a(EUCOMM)Wtsi>/B9d2<tm1a(EUCOMM)Wtsi>
- Bmp5 (bone morphogenetic protein 5): Bmp5<se>/Bmp5<se> PMID:5692092; Bmp5<se-Ca>/Bmp5<se-Ca> PMID:5692092
- Dlg1 (discs large MAGUK scaffold protein 1): Dlg1<tm1Taki>/Dlg1<tm1Taki> PMID:17435047
- Foxc1 (forkhead box C1): Foxc1<ch>/Foxc1<ch> PMID:10704385; Foxc1<ch>/Foxc1<ch> PMID:5500588; Foxc1<ch>/Foxc1<+> PMID:5500588
- Gli3 (GLI-Kruppel family member GLI3): Gli3<Xt>/Gli3<Xt> PMID:6049666
- Mks1 (MKS transition zone complex subunit 1): Mks1<krc>/Mks1<krc> PMID:19776033
- Ret (ret proto-oncogene): Ret<tm11(RET)Jmi>/Ret<tm11(RET)Jmi> PMID:16452504; Ret<tm8(RET)Jmi>/Ret<tm8(RET)Jmi> PMID:16452504
- sho (shorthead): sho/sho PMID:13893329
- Tcf21 (transcription factor 21): Tcf21<tm1Jrt>/Tcf21<tm1Jrt> PMID:15289436

Phenotype: ectopic ovary
one or both of the ovaries located outside the normal pathway of descent from the lumbar region to a shallow depression on the lateral wall of the pelvis known as the ovarian fossa; the fossa usually lies beneath the external iliac artery and in front of the ureter and the internal iliac artery; ovarian maldescent may be associated with Mullerian malformations
Identifier: MP:0011727
Synonyms: ectopic ovarian tissue; maldescended ovaries; ovarian ectopia; ovarian ectopy; ovarian maldescent; ovary ectopia
Parent terms: is a abnormal ovary topology
